microRNA set: locomotory exploration behavior (GO:0035641)
Species: Rattus norvegicus
Database: miEAA, GO Annotations indirect mature

microRNAs (2):
rno-miR-23a-3p, rno-miR-500-3p
